Organism: Homo sapiens
Source: Alliance of Genome Resources disease annotations
Evidence codes: IAGP association of genotype and phenotype; IEA electronic annotation

Associated genes (1):
- AMER1 (APC membrane recruitment protein 1): implicated, IAGP | implicated via orthology, IEA based on Amer1 (Mmu)

Disease: osteopathia striata with cranial sclerosis
An osteosclerosis characterized by longitudinal striations of the metaphyses of the long bones, sclerosis of the craniofacial bones, macrocephaly, cleft palate and hearing loss in females and fetal or neonatal lethality in males that has material basis in mutation in the AMER1 gene on chromosome Xq11.
Identifier: DOID:0060886
Synonyms: AMER1-RELATED CONDITION; AMER1-RELATED DISORDERS; hyperostosis generalisata with striations; OSCS; osteopathia striata cranial sclerosis; Robinow-Unger syndrome
Parent terms: is a osteosclerosis
